# chronic conjunctivitis

Organism: Rattus norvegicus
Source: Alliance of Genome Resources disease annotations
Evidence codes: IEA electronic annotation; IMP mutant phenotype

Long term inflammation of the conjunctiva, caused by a variety of agents.

Associated genes (2):
- Fas (Fas cell surface death receptor): marker via orthology, IEA based on FAS (Hsa)
- Lamp2 (lysosome associated membrane protein 2): implicated, IMP (Lamp2<em1>) PMID:29720683; IMP PMID:29720683

Further genes annotated to more specific terms (19):
Ccl11, Ccl12, Ccl5, Ccl7, Icam1, Ifng, Il10, Il13, Il1rn, Il4r, Irf1, Lck, Muc1, Muc2, Muc4, Pla2g2a, Tlr4, Tlr9, Tnc

Identifier: DOID:2475
Parent terms: is a conjunctivitis
Child terms with annotated genes: allergic conjunctivitis (19)
